# positive regulation of protein localization to early endosome (GO:1902966)

Organism: Homo sapiens
Source: miEAA, GO Annotations indirect mature

microRNAs (332):
hsa-let-7a-5p, hsa-let-7b-5p, hsa-let-7c-5p, hsa-let-7d-5p, hsa-let-7e-5p, hsa-let-7f-5p, hsa-let-7g-5p, hsa-let-7i-5p, hsa-miR-10a-5p, hsa-miR-1178-3p, hsa-miR-1180-3p, hsa-miR-1207-5p, hsa-miR-122-5p, hsa-miR-1225-3p, hsa-miR-1226-5p, hsa-miR-1228-5p, hsa-miR-1229-3p, hsa-miR-1233-3p, hsa-miR-1237-5p, hsa-miR-124-3p, hsa-miR-1244, hsa-miR-1247-3p, hsa-miR-1251-3p, hsa-miR-1253, hsa-miR-1257,
hsa-miR-125a-5p, hsa-miR-125b-5p, hsa-miR-127-5p, hsa-miR-1277-5p, hsa-miR-1285-3p, hsa-miR-129-5p, hsa-miR-1294, hsa-miR-1304-5p, hsa-miR-130a-3p, hsa-miR-130b-3p, hsa-miR-1321, hsa-miR-133a-3p, hsa-miR-1343-5p, hsa-miR-135a-5p, hsa-miR-138-5p, hsa-miR-139-5p, hsa-miR-142-3p, hsa-miR-144-3p, hsa-miR-144-5p, hsa-miR-1471, hsa-miR-149-5p, hsa-miR-1827, hsa-miR-183-5p, hsa-miR-184, hsa-miR-185-3p,
hsa-miR-186-5p, hsa-miR-18a-5p, hsa-miR-190a-3p, hsa-miR-1914-3p, hsa-miR-1915-3p, hsa-miR-192-5p, hsa-miR-193b-3p, hsa-miR-196a-5p, hsa-miR-196b-5p, hsa-miR-200b-3p, hsa-miR-200c-3p, hsa-miR-202-3p, hsa-miR-203a-3p, hsa-miR-204-5p, hsa-miR-205-5p, hsa-miR-21-5p, hsa-miR-2115-5p, hsa-miR-215-5p, hsa-miR-219b-3p, hsa-miR-222-3p, hsa-miR-223-5p, hsa-miR-2467-5p, hsa-miR-25-3p, hsa-miR-25-5p, hsa-miR-301a-3p,
hsa-miR-301b-3p, hsa-miR-302f, hsa-miR-30a-5p, hsa-miR-30b-3p, hsa-miR-30b-5p, hsa-miR-30c-5p, hsa-miR-30d-5p, hsa-miR-30e-5p, hsa-miR-31-5p, hsa-miR-3117-5p, hsa-miR-3126-5p, hsa-miR-3144-5p, hsa-miR-3148, hsa-miR-3151-5p, hsa-miR-3157-5p, hsa-miR-3165, hsa-miR-3174, hsa-miR-3175, hsa-miR-3184-5p, hsa-miR-3185, hsa-miR-3187-5p, hsa-miR-3188, hsa-miR-3191-3p, hsa-miR-32-5p, hsa-miR-326,
hsa-miR-328-3p, hsa-miR-329-3p, hsa-miR-330-5p, hsa-miR-331-3p, hsa-miR-335-5p, hsa-miR-338-3p, hsa-miR-345-3p, hsa-miR-3606-3p, hsa-miR-362-3p, hsa-miR-3622b-5p, hsa-miR-363-3p, hsa-miR-363-5p, hsa-miR-3660, hsa-miR-3666, hsa-miR-367-3p, hsa-miR-3677-5p, hsa-miR-3689d, hsa-miR-3691-5p, hsa-miR-377-5p, hsa-miR-378g, hsa-miR-379-3p, hsa-miR-380-3p, hsa-miR-3917, hsa-miR-3922-5p, hsa-miR-3934-3p,
hsa-miR-3941, hsa-miR-3973, hsa-miR-3975, hsa-miR-409-3p, hsa-miR-411-3p, hsa-miR-423-5p, hsa-miR-4252, hsa-miR-4268, hsa-miR-4281, hsa-miR-4282, hsa-miR-4294, hsa-miR-4295, hsa-miR-4300, hsa-miR-4312, hsa-miR-4319, hsa-miR-4424, hsa-miR-4433a-3p, hsa-miR-4433b-3p, hsa-miR-4433b-5p, hsa-miR-4434, hsa-miR-4435, hsa-miR-4447, hsa-miR-4448, hsa-miR-4449, hsa-miR-4455,
hsa-miR-4458, hsa-miR-4472, hsa-miR-4486, hsa-miR-4488, hsa-miR-4489, hsa-miR-4492, hsa-miR-4495, hsa-miR-4497, hsa-miR-4498, hsa-miR-4500, hsa-miR-4505, hsa-miR-4510, hsa-miR-4516, hsa-miR-4524a-3p, hsa-miR-4526, hsa-miR-4530, hsa-miR-4534, hsa-miR-4536-5p, hsa-miR-454-3p, hsa-miR-455-3p, hsa-miR-4633-3p, hsa-miR-4646-3p, hsa-miR-4649-3p, hsa-miR-4649-5p, hsa-miR-4652-5p,
hsa-miR-4668-5p, hsa-miR-4690-5p, hsa-miR-4691-3p, hsa-miR-4696, hsa-miR-4697-5p, hsa-miR-4716-3p, hsa-miR-4722-5p, hsa-miR-4725-5p, hsa-miR-4732-3p, hsa-miR-4736, hsa-miR-4738-5p, hsa-miR-4739, hsa-miR-4746-5p, hsa-miR-4756-5p, hsa-miR-4763-3p, hsa-miR-4766-5p, hsa-miR-4768-3p, hsa-miR-4768-5p, hsa-miR-4779, hsa-miR-4783-3p, hsa-miR-4789-5p, hsa-miR-4793-3p, hsa-miR-4795-5p, hsa-miR-4797-5p, hsa-miR-485-5p,
hsa-miR-488-3p, hsa-miR-5001-5p, hsa-miR-5007-3p, hsa-miR-5009-3p, hsa-miR-5011-5p, hsa-miR-508-5p, hsa-miR-510-3p, hsa-miR-511-3p, hsa-miR-515-5p, hsa-miR-5189-5p, hsa-miR-5194, hsa-miR-5197-5p, hsa-miR-519d-5p, hsa-miR-519e-5p, hsa-miR-520g-3p, hsa-miR-520h, hsa-miR-542-3p, hsa-miR-5589-3p, hsa-miR-5591-5p, hsa-miR-5681a, hsa-miR-5683, hsa-miR-5695, hsa-miR-5703, hsa-miR-574-5p, hsa-miR-5787,
hsa-miR-603, hsa-miR-607, hsa-miR-6073, hsa-miR-6085, hsa-miR-6086, hsa-miR-612, hsa-miR-6127, hsa-miR-6129, hsa-miR-6130, hsa-miR-6133, hsa-miR-6134, hsa-miR-615-3p, hsa-miR-615-5p, hsa-miR-6165, hsa-miR-625-3p, hsa-miR-625-5p, hsa-miR-6499-3p, hsa-miR-6500-5p, hsa-miR-6507-3p, hsa-miR-651-3p, hsa-miR-6510-5p, hsa-miR-6516-5p, hsa-miR-658, hsa-miR-661, hsa-miR-664b-5p,
hsa-miR-665, hsa-miR-670-5p, hsa-miR-6719-3p, hsa-miR-6726-5p, hsa-miR-6729-5p, hsa-miR-6730-3p, hsa-miR-6731-5p, hsa-miR-6734-5p, hsa-miR-6738-5p, hsa-miR-6742-5p, hsa-miR-6745, hsa-miR-6746-5p, hsa-miR-6748-5p, hsa-miR-6755-3p, hsa-miR-6756-5p, hsa-miR-6758-3p, hsa-miR-6764-5p, hsa-miR-6765-5p, hsa-miR-6766-5p, hsa-miR-6770-5p, hsa-miR-6771-5p, hsa-miR-6772-3p, hsa-miR-6779-5p, hsa-miR-6783-5p, hsa-miR-6794-5p,
hsa-miR-6795-3p, hsa-miR-6796-5p, hsa-miR-6798-5p, hsa-miR-6800-5p, hsa-miR-6802-5p, hsa-miR-6807-5p, hsa-miR-6808-5p, hsa-miR-6810-5p, hsa-miR-6813-5p, hsa-miR-6817-3p, hsa-miR-6818-5p, hsa-miR-6822-3p, hsa-miR-6824-5p, hsa-miR-6826-3p, hsa-miR-6830-5p, hsa-miR-6833-3p, hsa-miR-6834-5p, hsa-miR-6840-3p, hsa-miR-6846-5p, hsa-miR-6848-5p, hsa-miR-6849-3p, hsa-miR-6851-5p, hsa-miR-6860, hsa-miR-6867-5p, hsa-miR-6873-3p,
hsa-miR-6875-5p, hsa-miR-6884-5p, hsa-miR-6887-3p, hsa-miR-6888-5p, hsa-miR-6893-5p, hsa-miR-6894-5p, hsa-miR-6895-3p, hsa-miR-7106-5p, hsa-miR-7110-3p, hsa-miR-7113-3p, hsa-miR-7113-5p, hsa-miR-7150, hsa-miR-7162-3p, hsa-miR-762, hsa-miR-765, hsa-miR-766-3p, hsa-miR-7703, hsa-miR-7847-3p, hsa-miR-7852-3p, hsa-miR-8065, hsa-miR-8085, hsa-miR-8485, hsa-miR-920, hsa-miR-921, hsa-miR-92a-2-5p,
hsa-miR-92a-3p, hsa-miR-92b-3p, hsa-miR-939-3p, hsa-miR-939-5p, hsa-miR-940, hsa-miR-9500, hsa-miR-98-5p
